Organism: Mus musculus
Source: miEAA, GO Annotations indirect mature

microRNAs (9):
mmu-miR-26b-5p, mmu-miR-129-5p, mmu-let-7b-5p, mmu-miR-30e-5p, mmu-miR-694, mmu-miR-9-5p, mmu-miR-101a-3p, mmu-miR-105, mmu-miR-741-3p

microRNA set: prostaglandin biosynthetic process (GO:0001516)
